Organism: Homo sapiens
Source: MSigDB 2026.2.Hs, Human Phenotype Ontology

Members (195):
AARS1, ABCD1, ABHD12, AIFM1, ALS2, ARHGAP19, ARHGEF10, ARHGEF2, ARSA, ATL1, ATL3, ATP11A, ATP7B, ATXN1, ATXN10, BAG3, BSCL2, CACNA1S, CADM3, CCT5, CEP126, CHCHD10, CNTNAP1, COL6A1, COX18,
CPLANE1, CTDP1, CTSA, CYP27A1, DARS2, DCAF8, DEGS1, DHH, DHX16, DIAPH3, DNAJB6, DNAJC3, DNM2, DST, DTNA, EBP, EDNRB, EGR2, EMILIN1, EPM2A, ERCC3, ERCC4, ERCC6, ERCC8, FBLN5,
FBN1, FBXO38, FDXR, FGD4, FIG4, FLNC, FLVCR1, FXN, GABRA3, GALC, GARS1, GDAP1, GFM2, GJB1, GJC2, GTPBP2, HIKESHI, HK1, HPDL, HSD17B4, HSPB1, HSPB8, HYCC1, IDUA, IGHMBP2,
ITPR1, ITPR3, JPH1, KARS1, KCNJ18, KIF1A, KIF1B, KLC4, LAMA2, LGI1, LIG3, LITAF, LMNA, LMNB1, LRSAM1, LTBP3, LYST, MARCHF6, MATR3, MED25, MEGF10, MFF, MFN2, MOGS, MORC2,
MPV17, MPZ, MTMR2, MTRFR, MYH14, MYH3, NALCN, NDRG1, NEFL, NEU1, NFASC, NGLY1, NHLRC1, NMNAT1, NOTCH2NLC, NOTCH3, NTRK1, OPA1, OTOF, PACSIN3, PDK3, PEX6, PGAM2, PLA2G6, PLEKHG5,
PLP1, PMP2, PMP22, PNKP, PNPT1, POLG, PPFIA3, PRDX3, PRPS1, PRX, PSAP, PTRH2, RAB7A, RAI1, REEP1, RETREG1, RFC1, RIPOR2, RNF170, RRM2B, SACS, SAMD12, SAMD9L, SBF1, SBF2,
SCN9A, SCP2, SEMA6B, SETX, SH3TC2, SIGMAR1, SLC12A6, SLC25A15, SLC5A7, SNAP29, SORD, SOX10, SPG21, SPG7, SPTAN1, SPTBN4, SPTLC1, SPTLC2, STARD7, SUCLA2, SUMF1, SYT2, TBC1D20, TBC1D24, TBCK,
TDP1, TFG, TIMM8A, TPI1, TRIM2, TRIM63, TRPV4, TTPA, TUBA4A, TYMP, UBA1, UNC13A, UQCRC1, VAMP1, VCP, VPS13A, WNK1, YARS1, YEATS2, YME1L1

Gene set: HP_ABNORMALITY_OF_PERIPHERAL_NERVOUS_SYSTEM_ELECTROPHYSIOLOGY
Abnormality of peripheral nervous system electrophysiology. An abnormality of the function of the electrical signals with which peripheral nerve cells communicate with each other or with muscles. []
Exact source: HP:0030177
